GO term: quinine 3-monooxygenase activity
Species: Homo sapiens
Database: Gene Ontology annotations
Description: Catalysis of the reaction: H+ + NADPH + O2 + quinine = 3-hydroxyquinine + H2O + NADP+.
Identifier: GO:0050591
Synonyms: quinine 3-hydroxylase activity
Parent terms: is a oxidoreductase activity, acting on paired donors, with incorporation or reduction of molecular oxygen, reduced flavin or flavoprotein as one donor, and incorporation of one atom of oxygen
Aspect: molecular function
Evidence codes: EXP inferred from experiment; IEA electronic annotation

Genes annotated directly (1):
- CYP3A4 (cytochrome P450 family 3 subfamily A member 4): enables, EXP PMID:8968357; IEA
